Organism: Homo sapiens
Source: Enrichr library Orphanet Augmented 2021
Set type: genes associated with a disease
Resource: http://www.orphadata.org/

Genes (101):
- TRIAP1 (TP53 regulated inhibitor of apoptosis 1)
- EXOSC7 (exosome component 7)
- SNRPD3 (small nuclear ribonucleoprotein D3 polypeptide)
- RARS1 (arginyl-tRNA synthetase 1)
- PSMB7 (proteasome 20S subunit beta 7)
- PAK1IP1 (PAK1 interacting protein 1)
- TOMM22 (translocase of outer mitochondrial membrane 22)
- YARS2 (tyrosyl-tRNA synthetase 2)
- SNRPE (small nuclear ribonucleoprotein polypeptide E)
- EBNA1BP2 (EBNA1 binding protein 2)
- PPIH (peptidylprolyl isomerase H)
- TOMM5 (translocase of outer mitochondrial membrane 5)
- NDUFAF2 (NADH:ubiquinone oxidoreductase complex assembly factor 2)
- TXNDC17 (thioredoxin domain containing 17)
- STOML2 (stomatin like 2)
- NUDT5 (nudix hydrolase 5)
- TAF9 (TATA-box binding protein associated factor 9)
- SNRPD2 (small nuclear ribonucleoprotein D2 polypeptide)
- ACTL6A (actin like 6A)
- SNRPF (small nuclear ribonucleoprotein polypeptide F)
- NIP7 (nucleolar pre-rRNA processing protein NIP7)
- TIMM8A (translocase of inner mitochondrial membrane 8A)
- MRPL27 (mitochondrial ribosomal protein L27)
- PSMC2 (proteasome 26S subunit, ATPase 2)
- CENPW (centromere protein W)
- PSMA4 (proteasome 20S subunit alpha 4)
- BNIP1 (BCL2 interacting protein 1)
- CCT5 (chaperonin containing TCP1 subunit 5)
- MIS18A (MIS18 kinetochore protein A)
- MRPL17 (mitochondrial ribosomal protein L17)
- MRPL58 (mitochondrial ribosomal protein L58)
- PSMA5 (proteasome 20S subunit alpha 5)
- MRPL18 (mitochondrial ribosomal protein L18)
- EIF2B3 (eukaryotic translation initiation factor 2B subunit gamma)
- CIAPIN1 (cytokine induced apoptosis inhibitor 1)
- SNRPG (small nuclear ribonucleoprotein polypeptide G)
- NIFK (nucleolar protein interacting with the FHA domain of MKI67)
- MRPL47 (mitochondrial ribosomal protein L47)
- MRTO4 (MRT4 homolog, ribosome maturation factor)
- PPIA (peptidylprolyl isomerase A)
- CDC123 (cell division cycle 123)
- PA2G4 (proliferation-associated 2G4)
- APTX (aprataxin)
- EEF1E1 (eukaryotic translation elongation factor 1 epsilon 1)
- MRPL51 (mitochondrial ribosomal protein L51)
- DUSP12 (dual specificity phosphatase 12)
- PDCD5 (programmed cell death 5)
- POLR1C (RNA polymerase I and III subunit C)
- BCCIP (BRCA2 and CDKN1A interacting protein)
- RPL26L1 (ribosomal protein L26 like 1)
- MRPL13 (mitochondrial ribosomal protein L13)
- NME1 (NME/NM23 nucleoside diphosphate kinase 1)
- SRPRB (SRP receptor subunit beta)
- GRPEL1 (GrpE like 1, mitochondrial)
- KARS1 (lysyl-tRNA synthetase 1)
- MTCH2 (mitochondrial carrier 2)
- TRMT10C (tRNA methyltransferase 10C, mitochondrial RNase P subunit)
- ALG5 (ALG5 dolichyl-phosphate beta-glucosyltransferase)
- SSBP1 (single stranded DNA binding protein 1)
- GMNN (geminin DNA replication inhibitor)
- RPF2 (ribosome production factor 2 homolog)
- PSMG1 (proteasome assembly chaperone 1)
- CSTF2 (cleavage stimulation factor subunit 2)
- GTPBP4 (GTP binding protein 4)
- TMEM126A (transmembrane protein 126A)
- TIMM17A (translocase of inner mitochondrial membrane 17A)
- GPN1 (GPN-loop GTPase 1)
- PSMA2 (proteasome 20S subunit alpha 2)
- ILF2 (interleukin enhancer binding factor 2)
- RPP40 (ribonuclease P/MRP subunit p40)
- MRPS16 (mitochondrial ribosomal protein S16)
- CCDC51 (coiled-coil domain containing 51)
- DRG1 (developmentally regulated GTP binding protein 1)
- COQ3 (coenzyme Q3, methyltransferase)
- TIMM10 (translocase of inner mitochondrial membrane 10)
- NOP16 (NOP16 nucleolar protein)
- TSFM (Ts translation elongation factor, mitochondrial)
- MPHOSPH6 (M-phase phosphoprotein 6)
- PSMA3 (proteasome 20S subunit alpha 3)
- SLC25A17 (solute carrier family 25 member 17)
- PSMD14 (proteasome 26S subunit, non-ATPase 14)
- RAN (RAN, member RAS oncogene family)
- PSMB1 (proteasome 20S subunit beta 1)
- SAAL1 (serum amyloid A like 1)
- METTL5 (methyltransferase 5, N6-adenosine)
- FARSB (phenylalanyl-tRNA synthetase subunit beta)
- EIF3M (eukaryotic translation initiation factor 3 subunit M)
- NSDHL (NAD(P) dependent 3-beta-hydroxysteroid dehydrogenase NSDHL)
- SFXN4 (sideroflexin 4)
- MRPL21 (mitochondrial ribosomal protein L21)
- BRIX1 (biogenesis of ribosomes BRX1)
- TIMM23 (translocase of inner mitochondrial membrane 23)
- SF3A3 (splicing factor 3a subunit 3)
- MRPL32 (mitochondrial ribosomal protein L32)
- PRPF4 (pre-mRNA splicing tri-snRNP complex factor PRPF4)
- EIF2S1 (eukaryotic translation initiation factor 2 subunit alpha)
- CCT8 (chaperonin containing TCP1 subunit 8)
- DCUN1D5 (defective in cullin neddylation 1 domain containing 5)
- MRPL39 (mitochondrial ribosomal protein L39)
- C1QBP (complement C1q binding protein)
- PWP1 (PWP1 homolog, endonuclein)

Gene set: Ataxia-oculomotor apraxia type 1 ORPHA:1168
